WAY-630624
Homo sapiens, Probes & Drugs

Targets (7):
- ALDH1A1 (aldehyde dehydrogenase 1 family member A1): biochemical pActivity 6.2
- RORC (RAR related orphan receptor C): biochemical pActivity 4.7
- IMPA1 (inositol monophosphatase 1): biochemical pActivity 4.55
- TSHR (thyroid stimulating hormone receptor): biochemical pActivity 6.0
- FTL (ferritin light chain): biochemical pActivity 4.95
- AMPC: biochemical pActivity 4.0
- PKM (pyruvate kinase M1/2): biochemical pActivity 4.85
